Set: ovarian follicle development (GO:0001541)
Species: Drosophila melanogaster
Database: FlyEnrichr library GO Biological Process GeneRIF
Set type: genes linked to the term through PubMed papers that mention both

Genes (23):
Septin5 kay piwi tor Six4 trk spn-A Egfr Mlh1 Cp36 kug kdu Lar brm gro armi Stat92E Ptp61F spn-B fs(1)Yb chic tsl Septin2
